Artemisia vulgaris: curated Gene Ontology annotations
Source: UniProt-GOA
Evidence codes: EXP inferred from experiment; IDA direct assay

molecular function activator activity (molecular function, GO:0140677)
- Q84ZX5 (Major pollen allergen Art v 1): enables, EXP PMID:20696401

oligopeptide binding (molecular function, GO:1900750)
- Q8H2C9 (Profilin-1): enables, IDA PMID:27231348
